Organism: Homo sapiens
Source: Rat Genome Database disease ontology annotations
Evidence codes: IAGP association of genotype and phenotype

Genes annotated directly (1):
- COG6 (component of oligomeric golgi complex 6): IAGP from ClinVar; IAGP from OMIM; IAGP from ClinVar PMID:24033266; 4 more

Disease: congenital disorder of glycosylation type IIl
A congenital disorder of glycosylation type II that has material basis in an autosomal recessive mutation of the COG6 gene on chromosome 13q14.11.
Identifier: DOID:0070264
Synonyms: CDG2L; CDG IIl; CDGIIl; CDG syndrome type IIL; COG6-CGD; COG6-CONGENITAL DISORDER OF GLYCOSYLATION
Parent terms: is a congenital disorder of glycosylation type II; is a autosomal recessive disease
